# ATP-binding cassette (ABC) transporter complex

Organism: Sus scrofa
Source: Gene Ontology annotations
Aspect: cellular component
Evidence codes: IBA biological aspect of ancestor; IEA electronic annotation

A complex for the transport of metabolites into and out of the cell, typically comprised of four domains; two membrane-associated domains and two ATP-binding domains at the intracellular face of the membrane, that form a central pore through the plasma membrane. Each of the four core domains may be encoded as a separate polypeptide or the domains can be fused in any one of a number of ways into multidomain polypeptides. In Bacteria and Archaebacteria, ABC transporters also include substrate binding proteins to bind substrate external to the cytoplasm and deliver it to the transporter.

Genes annotated directly (4):
- ABCB10 (ATP binding cassette subfamily B member 10): part of, IEA
- ABCB7 (ATP binding cassette subfamily B member 7): part of, IEA
- ABCG5 (ATP binding cassette subfamily G member 5): part of, IBA; IEA
- FECH (ferrochelatase): part of, IEA

Identifier: GO:0043190
Parent terms: is a ATPase dependent transmembrane transport complex; is a plasma membrane protein complex
